Organism: Rattus norvegicus
Source: Reactome, Enrichment Map gene sets
Note: members projected from human orthologs

Genes (30):
Nup42, Nup160, Tpr, Nup214, Nup210, Nup37, Pom121, Nup58, Nup43, Gck, Ndc1, Nup188, Nup107, Nup98, Rae1, Nup88, Nup62, Aaas, Nup50, Nup93, Gckr, Ranbp2, Nup155, Nup54, Nup85,
Nup205, Nup133, Nup35, Nup153, Sec13

Pathway: Regulation of Glucokinase by Glucokinase Regulatory Protein
Identifier: 10184677
